Compounds and their targets, Probes & Drugs
Organism: Homo sapiens

JNJ-28330835: AR (biochemical pActivity 6.2)
drospirenone: AR (biochemical pActivity 6.2); PGR (biochemical pActivity 7.36); NR3C2 (biochemical pActivity 8.48)
PD008806: AR (biochemical pActivity 6.2); SHBG (biochemical pActivity 9.0)
TRIPTOPHENOLIDE: AR (biochemical pActivity 6.33; cellular pActivity 6.41)
CH-4933468: AR (biochemical pActivity 6.36; cellular pActivity 6.7)
PD005177: AR (biochemical pActivity 6.42)
(R)-BICALUTAMIDE: AR (biochemical pActivity 6.45; cellular pActivity 6.46); CYP2C19 (cellular pActivity 6.0)
HYDROCORTISONE ACEPONATE: AR (biochemical pActivity 6.5); PGR (biochemical pActivity 6.49); CHRM1 (cellular pActivity 4.71)
UT-155: AR (biochemical pActivity 6.57; cellular pActivity 6.66)
Gumelutamide: AR (biochemical pActivity 6.6)
CHEMBL117465: AR (biochemical pActivity 6.68); PGR (biochemical pActivity 8.0; cellular pActivity 7.43)
YM-175735: AR (biochemical pActivity 6.7)
UT-34: AR (biochemical pActivity 6.7; cellular pActivity 6.68); PGR (cellular pActivity 6.39)
CP-394531: AR (biochemical pActivity 6.89); NR3C1 (biochemical pActivity 10.0)
PD011733: AR (biochemical pActivity 7.05)
Doxorubicin-Formaldehyde Conjugate: AR (biochemical pActivity 7.2)
PD180394: AR (biochemical pActivity 7.22; cellular pActivity 7.38)
Tetrahydrogestrinone: AR (biochemical pActivity 7.3)
PD181322: AR (biochemical pActivity 7.37; cellular pActivity 7.24)
(Rac)-PF-998425: AR (biochemical pActivity 7.43; cellular pActivity 7.32)
ODM-201: AR (biochemical pActivity 7.44; cellular pActivity 7.58)
PD182822: AR (biochemical pActivity 7.59; cellular pActivity 7.58)
MEDROXYPROGESTERONE ACETATE: AR (biochemical pActivity 7.72); PGR (biochemical pActivity 7.89); NR3C1 (biochemical pActivity 7.37)
ONC1-13B: AR (biochemical pActivity 7.74)
ENOBOSARM: AR (biochemical pActivity 7.7; cellular pActivity 7.44)
EPITESTOSTERONE: AR (biochemical pActivity 7.8); OR51E2 (cellular pActivity 9.16)
ARD-2585: AR (biochemical pActivity 7.82; cellular pActivity 10.2)
megestrol: AR (biochemical pActivity 7.92); PGR (binding agent; biochemical pActivity 6.54); CHRM1 (cellular pActivity 4.82)
Trestolone: AR (biochemical pActivity 8.04)
PD005481: AR (biochemical pActivity 8.21)
RU 56279: AR (biochemical pActivity 8.22; cellular pActivity 8.22)
LG-121071: AR (biochemical pActivity 8.28; cellular pActivity 7.86)
AC-262536: AR (biochemical pActivity 8.3; cellular pActivity 8.8)
andarine: AR (biochemical pActivity 8.4)
Ostarine: AR (biochemical pActivity 8.4)
testosterone: AR (biochemical pActivity 8.41); HSD17B10 (biochemical pActivity 4.6); BCHE (biochemical pActivity 4.27)
PD004759: AR (biochemical pActivity 8.57; cellular pActivity 8.49)
RU 59063: AR (biochemical pActivity 8.65)
FLUOXYMESTERONE: AR (biochemical pActivity 8.88)
STANOLONE: AR (biochemical pActivity 9.04)
